MAPK12
Homo sapiens, Enrichr library KEA 2015

Set type: substrates of a kinase
Resource: http://amp.pharm.mssm.edu/Enrichr

Genes (15):
CCND3 EEF2K ETS1 GJA1 HTRA2 MAPK12 MAPT MEF2A MEF2C MEF2D NOL4L RXRA SGK1 SH3BP5 SNTA1
